Organism: Mus musculus
Source: miEAA, miRBase Seed family mature

microRNAs (2):
mmu-miR-1a-1-5p mmu-miR-1a-2-5p

microRNA set: CAUACUU
